# protein dimerization activity

Organism: Xenopus laevis
Source: Gene Ontology annotations
Aspect: molecular function
Evidence codes: IEA electronic annotation; ISS sequence or structural similarity

The formation of a protein dimer, a macromolecular structure consists of two noncovalently associated identical or nonidentical subunits.

Genes annotated directly (3):
- tcf21.L (transcription factor 21 L homeolog): enables, IEA; ISS
- stat3.L (signal transducer and activator of transcription 3 gene 1 L homeolog): enables, ISS
- nsmce1.L (NSE1 homolog, SMC5-SMC6 complex component L homeolog): enables, ISS

Genes annotated directly: enables, IEA (234):
bhlhe41.L, atoh1.S, mycl.L, tal1.L, twist1.S, usf3.S, btrc.L, myf5.S, myf6.S, hand2.L, neurog3.L, neurod6.L, msc.L, tcf12.L, bhlha15.L, btrc.S, srf.S, hes5.2.L, ascl2.L, max.S, tcf15.L, myc.L, mxd4.S, myf6.L, hey1.L,
hes5.3.L, mespa.S, tcf4.L, mga.L, st13.L, mxd1.S, atoh1.L, mitf.S, hes5.8.S, hes4.S, ferd3l.S, asmt.S, hes5.3.S, twist1.L, zbed4.S, ahr.S, hes5.6.S, ahrr.L, hes6.2.L, polr1c.L, tfap4.S, clock.S, tcf3.S, scx.S, rilpl1.L,
tcf15.S, hes5.5.S, myog.L, mespb.S, tfap4.L, polr2j.L, bmal1.S, ano1.S, e2f5.L, ano1.L, hif1a.L, bhlha15.S, nhlh1.L, hand1.L, ncoa1.L, lrrc61.L, arnt2.S, mesp2.S, sim2.S, olig1.L, mycl.S, atoh7.L, neurod1.L, tfe3.L, tcf21.S,
hey2.L, neurod4.S, hes1.S, ascl1.S, mef2d.L, mef2d.S, mef2a.L, srebf1.L, ano6.L, tfe3.S, e2f1.L, polr2c.S, hes1.L, hes5.6.L, ano5.S, hes5.S, scx.L, aifm1.L, olig4.S, bhlha9.L, ano9.L, neurod4.L, neurod2.S, mlx.S, bhlhe40.S,
myod1.S, ncoa3.S, neurog3.S, hes5.10.L, msgn1.S, tcf12.S, e2f1.S, bmal1.L, mxd3.S, hes7.2.L, hes5.7.L, mxd3.L, e2f4.S, npas2.L, ascl1.L, arnt2.L, epas1.L, e2f3.S, olig1.S, nhlh1.S, hes6.2.S, helt.L, ptf1a.L, mef2c.L, mespb.L,
ascl2.S, bhlhe22.S, mlx.L, usf2.S, sim1.L, tcf4.S, usf3.L, hes3.S, clock.L, mesp2.L, mxd1.L, srebf1.S, twist2.S, mxi1.L, usf1.S, hes5.9.S, srebf2.L, myc.S, hey1.S, e2f6.S, bhlhe22.L, bhlha9.S, hes2.L, id3.L, mef2a.S,
tfeb.S, ferd3l.L, olig2.L, arnt.S, hes5.4.S, ahr.L, hes5.L, mycn.S, polr1d.2.L, tcf3.L, rilp.S, olig3.S, mycn.L, id4.L, e2f4.L, mnt.S, hes5.2.S, id2.S, id2.L, znf618.S, figla.L, ncoa2.S, myf5.L, atoh7.S, neurod1.S,
sim2.L, bhlhe41.S, st13.S, hand2.S, mnt.L, myog.S, ano5.L, epas1.S, bhlhe23.L, mitf.L, usf2.L, id3.S, hif1a.S, e2f5.S, hes5.10.S, zbed10.S, esr-5.L, rilpl1.S, hes5.7.S, bhlhe40.L, ncoa2.L, hes7.2.S, ano4.L, max.L, asmtl.L,
hes6.S, hes5.4.L, hes3.L, srebf2.S, sim1.S, neurog2.L, hes4.L, mxd4.L, myod1.L, npas4.L, arnt.L, ncoa1.S, neurog2.S, srf.L, hes6.L, hes5.5.L, e2f3.L, neurog1.L, tfec.L, mxi1.S, hes5.8.L, zbed4.L, atoh8.L, mlxipl.L, rilpl2.L,
msgn1.L, atoh8.S, mespa.L, mef2c.S, hes5.9.L, tal1.S, hes7.L, neurod2.L, olig4.L

Further genes annotated to more specific terms (163):
ppp2cal.S, miga2.L, XB5731801.S, drap1.S, abtb3.S, h2aj.S, golga5.L, sos1.S, hpd-like.2.L, hip1.S, stag1.S, hnf1b.S, taf6l.S, ern2.S, map3k10.L, chuk.S, h3c8.S, tesc.L, micu1.S, qtrt2.L, ern1.S, dr1.L, macroh2a2.S, actn1.L, prps2.L,
taf12.S, supt7l.S, taf12.L, fzd4.S, taf4b.S, rbpms2.L, tpi1.S, taf6.L, nudt16.L, thrb.S, stk10.S, dst.L, mff.L, drap1.L, taf3.S, h4c1.L, rnf8.L, stat3.2.L, cenpt.L, h2bc11.S, gdf3.S, pafah1b1.L, h2ax.2.L, rragd.L, nfyb.S,
fmr1.S, h2ac17.L, rxrg.L, miga1.L, runx1.L, h2ac7.S, gdnf.L, cpq.L, taf9b.S, blm.S, dgkd.L, h2az1.L, acod1.L, dr1.S, tpm1.L, rbpms2.S, atr.L, sos1.L, cenpa.L, parp1.L, cenps.L, taf13.S, tarbp2.S, grpel1.L, rabl3.S,
mff.S, sos2.L, nadk2.S, terf1.L, h3-5.L, terf2.S, supt3h.L, h2axl.S, h3-3a.L, vapb.S, pld6.S, exd1.L, taf8.S, coq9.S, pole4.L, tarbp2.L, taf9b.L, rnf8.S, hspb8.S, h2ax.S, abtb2.L, hip1r.S, nfyc.L, rxra.L, thrb.L,
rxra.S, rragd.S, acod1lb.L, nr6a1.S, macroh2a2.L, taf11.S, rxrb.S, hspb8.L, coq9.L, gpd1l.L, supt7l.L, hpd.L, rag1.L, uba5.S, abtb2.S, rragc.S, ern1.L, pole3.L, cenpf.L, sos2.S, fmr1.L, rag1.S, sephs1.L, cisd2.L, abtb3.L,
h2ax.2.S, terf2.L, h2ax.L, wnt11b.L, chrac1.S, jam3.L, axin1.L, actn1.S, h2ac1.S, krt78.6.L, jam3.S, thra.L, dgkd.S, pdcd6.L, gss.L, ern2.L, krt78.8.L, hip1r.L, grpel2.S, macroh2a1.L, cisd2.S, thra.S, gpd1.L, fkbp1a.L, tpr.S,
nfyc.S, grpel2.L, fxr1.S, ccdc89.L, h3-5.S, fxr1.L, h3c14.L, nfyb.L, mid1.L, taf4.S, taf4.L, rxrb.L, mgat4a.L

Identifier: GO:0046983
Parent terms: is a protein binding
Child terms with annotated genes: protein homodimerization activity (88); protein heterodimerization activity (115)
